# calcium-dependent phospholipid binding (GO:0005544)

Organism: Homo sapiens
Source: miEAA, GO Annotations indirect mature

microRNAs (554):
hsa-let-7a-5p, hsa-let-7b-3p, hsa-let-7b-5p, hsa-let-7c-5p, hsa-let-7d-5p, hsa-let-7e-5p, hsa-let-7f-5p, hsa-let-7g-5p, hsa-let-7i-5p, hsa-miR-1-3p, hsa-miR-100-3p, hsa-miR-106a-5p, hsa-miR-106b-5p, hsa-miR-10a-5p, hsa-miR-10b-5p, hsa-miR-1199-5p, hsa-miR-1207-5p, hsa-miR-122-5p, hsa-miR-1224-5p, hsa-miR-1225-3p, hsa-miR-1228-3p, hsa-miR-1229-3p, hsa-miR-1233-3p, hsa-miR-124-3p, hsa-miR-124-5p,
hsa-miR-1245b-3p, hsa-miR-1246, hsa-miR-1249-5p, hsa-miR-1252-5p, hsa-miR-1253, hsa-miR-125a-5p, hsa-miR-125b-2-3p, hsa-miR-125b-5p, hsa-miR-1266-3p, hsa-miR-1267, hsa-miR-1269a, hsa-miR-1269b, hsa-miR-127-5p, hsa-miR-1277-5p, hsa-miR-128-3p, hsa-miR-1288-3p, hsa-miR-1288-5p, hsa-miR-1296-3p, hsa-miR-130b-5p, hsa-miR-132-3p, hsa-miR-1321, hsa-miR-1323, hsa-miR-133a-3p, hsa-miR-133b, hsa-miR-134-3p,
hsa-miR-1343-5p, hsa-miR-136-5p, hsa-miR-139-3p, hsa-miR-139-5p, hsa-miR-142-3p, hsa-miR-143-3p, hsa-miR-143-5p, hsa-miR-1468-3p, hsa-miR-146a-5p, hsa-miR-146b-5p, hsa-miR-1470, hsa-miR-148b-3p, hsa-miR-154-5p, hsa-miR-155-3p, hsa-miR-155-5p, hsa-miR-15a-5p, hsa-miR-15b-5p, hsa-miR-16-5p, hsa-miR-181a-5p, hsa-miR-1827, hsa-miR-185-5p, hsa-miR-186-5p, hsa-miR-1909-3p, hsa-miR-190a-3p, hsa-miR-193b-3p,
hsa-miR-194-3p, hsa-miR-195-5p, hsa-miR-196a-5p, hsa-miR-197-3p, hsa-miR-1976, hsa-miR-19a-3p, hsa-miR-19b-3p, hsa-miR-202-3p, hsa-miR-203a-3p, hsa-miR-204-5p, hsa-miR-205-3p, hsa-miR-206, hsa-miR-21-5p, hsa-miR-211-5p, hsa-miR-2114-5p, hsa-miR-2115-3p, hsa-miR-2116-3p, hsa-miR-214-3p, hsa-miR-218-5p, hsa-miR-221-3p, hsa-miR-224-3p, hsa-miR-2355-5p, hsa-miR-24-3p, hsa-miR-25-3p, hsa-miR-2682-3p,
hsa-miR-26a-1-3p, hsa-miR-26a-2-3p, hsa-miR-26b-5p, hsa-miR-296-3p, hsa-miR-296-5p, hsa-miR-297, hsa-miR-298, hsa-miR-300, hsa-miR-302a-5p, hsa-miR-3065-5p, hsa-miR-3074-5p, hsa-miR-30a-3p, hsa-miR-30a-5p, hsa-miR-30c-5p, hsa-miR-30d-3p, hsa-miR-30e-3p, hsa-miR-31-5p, hsa-miR-3125, hsa-miR-3129-3p, hsa-miR-3130-3p, hsa-miR-3134, hsa-miR-3135b, hsa-miR-3138, hsa-miR-3144-5p, hsa-miR-3148,
hsa-miR-3150a-3p, hsa-miR-3150b-3p, hsa-miR-3153, hsa-miR-3154, hsa-miR-3155a, hsa-miR-3155b, hsa-miR-3157-5p, hsa-miR-3158-5p, hsa-miR-3166, hsa-miR-3171, hsa-miR-3175, hsa-miR-3177-5p, hsa-miR-3179, hsa-miR-3180-5p, hsa-miR-3187-3p, hsa-miR-3190-5p, hsa-miR-3191-3p, hsa-miR-3191-5p, hsa-miR-3192-5p, hsa-miR-3199, hsa-miR-3202, hsa-miR-324-5p, hsa-miR-326, hsa-miR-329-3p, hsa-miR-330-5p,
hsa-miR-331-3p, hsa-miR-335-5p, hsa-miR-338-3p, hsa-miR-342-3p, hsa-miR-345-5p, hsa-miR-34a-5p, hsa-miR-3606-3p, hsa-miR-3612, hsa-miR-3613-3p, hsa-miR-3616-5p, hsa-miR-362-3p, hsa-miR-3650, hsa-miR-3652, hsa-miR-3654, hsa-miR-365a-5p, hsa-miR-365b-5p, hsa-miR-3664-5p, hsa-miR-367-5p, hsa-miR-3675-3p, hsa-miR-3685, hsa-miR-3688-3p, hsa-miR-3689d, hsa-miR-371a-5p, hsa-miR-375-3p, hsa-miR-377-3p,
hsa-miR-378a-3p, hsa-miR-378b, hsa-miR-378c, hsa-miR-378d, hsa-miR-378e, hsa-miR-378f, hsa-miR-378h, hsa-miR-378i, hsa-miR-381-3p, hsa-miR-382-5p, hsa-miR-383-5p, hsa-miR-3911, hsa-miR-3915, hsa-miR-3916, hsa-miR-3919, hsa-miR-3926, hsa-miR-3928-3p, hsa-miR-3928-5p, hsa-miR-3929, hsa-miR-3941, hsa-miR-410-3p, hsa-miR-421, hsa-miR-422a, hsa-miR-4256, hsa-miR-4258,
hsa-miR-4270, hsa-miR-4272, hsa-miR-4277, hsa-miR-4282, hsa-miR-4284, hsa-miR-4287, hsa-miR-4306, hsa-miR-4307, hsa-miR-4310, hsa-miR-4311, hsa-miR-432-5p, hsa-miR-4320, hsa-miR-4328, hsa-miR-4330, hsa-miR-4418, hsa-miR-4423-5p, hsa-miR-4430, hsa-miR-4434, hsa-miR-4435, hsa-miR-4436a, hsa-miR-4436b-3p, hsa-miR-4437, hsa-miR-4438, hsa-miR-4441, hsa-miR-4446-5p,
hsa-miR-4455, hsa-miR-4458, hsa-miR-4466, hsa-miR-4474-3p, hsa-miR-4476, hsa-miR-4478, hsa-miR-4481, hsa-miR-4487, hsa-miR-449b-3p, hsa-miR-449c-5p, hsa-miR-4500, hsa-miR-4510, hsa-miR-4514, hsa-miR-4515, hsa-miR-4516, hsa-miR-451a, hsa-miR-4520-3p, hsa-miR-4525, hsa-miR-455-3p, hsa-miR-4632-5p, hsa-miR-4633-3p, hsa-miR-4643, hsa-miR-4644, hsa-miR-4649-3p, hsa-miR-4652-5p,
hsa-miR-4655-5p, hsa-miR-4659a-3p, hsa-miR-4659b-3p, hsa-miR-466, hsa-miR-4663, hsa-miR-4666a-5p, hsa-miR-4667-3p, hsa-miR-4672, hsa-miR-4678, hsa-miR-4684-5p, hsa-miR-4685-3p, hsa-miR-4688, hsa-miR-4689, hsa-miR-4691-3p, hsa-miR-4692, hsa-miR-4693-3p, hsa-miR-4694-3p, hsa-miR-4699-3p, hsa-miR-4701-5p, hsa-miR-4707-3p, hsa-miR-4707-5p, hsa-miR-4711-3p, hsa-miR-4711-5p, hsa-miR-4719, hsa-miR-4722-3p,
hsa-miR-4722-5p, hsa-miR-4738-3p, hsa-miR-4738-5p, hsa-miR-4739, hsa-miR-4740-3p, hsa-miR-4740-5p, hsa-miR-4742-5p, hsa-miR-4745-5p, hsa-miR-4751, hsa-miR-4755-3p, hsa-miR-4755-5p, hsa-miR-4756-3p, hsa-miR-4756-5p, hsa-miR-4760-3p, hsa-miR-4760-5p, hsa-miR-4762-3p, hsa-miR-4763-3p, hsa-miR-4768-3p, hsa-miR-4770, hsa-miR-4772-5p, hsa-miR-4774-5p, hsa-miR-4775, hsa-miR-4784, hsa-miR-4786-3p, hsa-miR-4789-3p,
hsa-miR-4793-3p, hsa-miR-4795-5p, hsa-miR-4796-3p, hsa-miR-4798-5p, hsa-miR-483-5p, hsa-miR-484, hsa-miR-485-5p, hsa-miR-490-3p, hsa-miR-491-5p, hsa-miR-493-5p, hsa-miR-5000-3p, hsa-miR-5003-3p, hsa-miR-5004-5p, hsa-miR-5006-3p, hsa-miR-500a-5p, hsa-miR-5010-5p, hsa-miR-5011-5p, hsa-miR-504-3p, hsa-miR-505-3p, hsa-miR-5088-5p, hsa-miR-509-3-5p, hsa-miR-509-5p, hsa-miR-510-3p, hsa-miR-511-3p, hsa-miR-513a-3p,
hsa-miR-513b-5p, hsa-miR-513c-3p, hsa-miR-513c-5p, hsa-miR-514b-5p, hsa-miR-516b-5p, hsa-miR-518c-5p, hsa-miR-5192, hsa-miR-5197-3p, hsa-miR-520a-5p, hsa-miR-520g-3p, hsa-miR-520h, hsa-miR-522-3p, hsa-miR-525-5p, hsa-miR-532-5p, hsa-miR-544a, hsa-miR-545-5p, hsa-miR-548a-3p, hsa-miR-548a-5p, hsa-miR-548ab, hsa-miR-548ac, hsa-miR-548ad-5p, hsa-miR-548ae-3p, hsa-miR-548ae-5p, hsa-miR-548ah-3p, hsa-miR-548aj-3p,
hsa-miR-548aj-5p, hsa-miR-548ak, hsa-miR-548am-3p, hsa-miR-548am-5p, hsa-miR-548ap-5p, hsa-miR-548aq-3p, hsa-miR-548aq-5p, hsa-miR-548ar-3p, hsa-miR-548ar-5p, hsa-miR-548as-5p, hsa-miR-548au-5p, hsa-miR-548av-3p, hsa-miR-548av-5p, hsa-miR-548aw, hsa-miR-548ay-5p, hsa-miR-548az-3p, hsa-miR-548b-5p, hsa-miR-548bb-3p, hsa-miR-548bb-5p, hsa-miR-548c-3p, hsa-miR-548c-5p, hsa-miR-548d-3p, hsa-miR-548d-5p, hsa-miR-548e-3p, hsa-miR-548e-5p,
hsa-miR-548f-3p, hsa-miR-548f-5p, hsa-miR-548g-3p, hsa-miR-548g-5p, hsa-miR-548h-3p, hsa-miR-548h-5p, hsa-miR-548i, hsa-miR-548j-3p, hsa-miR-548j-5p, hsa-miR-548k, hsa-miR-548l, hsa-miR-548m, hsa-miR-548o-3p, hsa-miR-548o-5p, hsa-miR-548s, hsa-miR-548u, hsa-miR-548v, hsa-miR-548w, hsa-miR-548x-3p, hsa-miR-548x-5p, hsa-miR-548y, hsa-miR-548z, hsa-miR-552-5p, hsa-miR-5583-5p, hsa-miR-5587-3p,
hsa-miR-5588-3p, hsa-miR-559, hsa-miR-567, hsa-miR-5683, hsa-miR-5690, hsa-miR-5698, hsa-miR-5703, hsa-miR-571, hsa-miR-573, hsa-miR-574-5p, hsa-miR-582-3p, hsa-miR-583, hsa-miR-584-3p, hsa-miR-588, hsa-miR-590-3p, hsa-miR-593-3p, hsa-miR-603, hsa-miR-606, hsa-miR-6088, hsa-miR-609, hsa-miR-6124, hsa-miR-6127, hsa-miR-6129, hsa-miR-6130, hsa-miR-6132,
hsa-miR-6133, hsa-miR-6134, hsa-miR-614, hsa-miR-615-5p, hsa-miR-623, hsa-miR-624-5p, hsa-miR-627-3p, hsa-miR-634, hsa-miR-642a-5p, hsa-miR-6499-3p, hsa-miR-650, hsa-miR-6500-5p, hsa-miR-6501-5p, hsa-miR-6505-5p, hsa-miR-6507-5p, hsa-miR-651-3p, hsa-miR-651-5p, hsa-miR-6516-5p, hsa-miR-665, hsa-miR-671-5p, hsa-miR-6715a-3p, hsa-miR-6715b-3p, hsa-miR-6721-5p, hsa-miR-6722-3p, hsa-miR-6727-3p,
hsa-miR-6731-3p, hsa-miR-6731-5p, hsa-miR-6733-5p, hsa-miR-6735-5p, hsa-miR-6739-5p, hsa-miR-6743-3p, hsa-miR-6743-5p, hsa-miR-6746-5p, hsa-miR-6747-3p, hsa-miR-6748-5p, hsa-miR-675-5p, hsa-miR-6751-3p, hsa-miR-6754-5p, hsa-miR-6757-3p, hsa-miR-6759-5p, hsa-miR-6760-5p, hsa-miR-6763-3p, hsa-miR-6763-5p, hsa-miR-6764-3p, hsa-miR-6770-5p, hsa-miR-6771-5p, hsa-miR-6772-5p, hsa-miR-6778-3p, hsa-miR-6781-3p, hsa-miR-6783-5p,
hsa-miR-6784-5p, hsa-miR-6793-5p, hsa-miR-6795-3p, hsa-miR-6795-5p, hsa-miR-6797-5p, hsa-miR-6798-5p, hsa-miR-6804-5p, hsa-miR-6806-3p, hsa-miR-6808-5p, hsa-miR-6810-5p, hsa-miR-6819-3p, hsa-miR-6823-5p, hsa-miR-6824-3p, hsa-miR-6825-5p, hsa-miR-6826-3p, hsa-miR-6832-3p, hsa-miR-6836-5p, hsa-miR-6840-3p, hsa-miR-6841-3p, hsa-miR-6847-5p, hsa-miR-6849-3p, hsa-miR-6851-5p, hsa-miR-6856-3p, hsa-miR-6858-5p, hsa-miR-6859-5p,
hsa-miR-6867-5p, hsa-miR-6873-5p, hsa-miR-6874-5p, hsa-miR-6875-3p, hsa-miR-6876-5p, hsa-miR-6877-3p, hsa-miR-6878-5p, hsa-miR-6879-5p, hsa-miR-6882-5p, hsa-miR-6884-5p, hsa-miR-6887-3p, hsa-miR-6887-5p, hsa-miR-6890-5p, hsa-miR-6893-5p, hsa-miR-7-1-3p, hsa-miR-7-2-3p, hsa-miR-7-5p, hsa-miR-7106-5p, hsa-miR-7109-5p, hsa-miR-711, hsa-miR-7150, hsa-miR-7151-3p, hsa-miR-7152-5p, hsa-miR-7157-5p, hsa-miR-7159-5p,
hsa-miR-7160-3p, hsa-miR-7160-5p, hsa-miR-7161-5p, hsa-miR-7162-3p, hsa-miR-744-3p, hsa-miR-765, hsa-miR-769-3p, hsa-miR-7704, hsa-miR-7843-5p, hsa-miR-7847-3p, hsa-miR-7851-3p, hsa-miR-7977, hsa-miR-8052, hsa-miR-8054, hsa-miR-8057, hsa-miR-8061, hsa-miR-8064, hsa-miR-8071, hsa-miR-8085, hsa-miR-8485, hsa-miR-874-5p, hsa-miR-877-3p, hsa-miR-92a-2-5p, hsa-miR-92a-3p, hsa-miR-939-5p,
hsa-miR-940, hsa-miR-95-5p, hsa-miR-98-5p, hsa-miR-99b-5p
